Transcription factor: Smad2 (SMAD family member 2) (part 3 of 4)
Species: Mus musculus
Database: TFLink, small- and large-scale evidence

Targets, continued:
Mink1, Minpp1, Mios, Mipep, Mipol1, Mis12, Mis18a, Mis18bp1, Misfa, Misp3, Mitd1, Mitf, Mix23, Mixl1, Mki67, Mkks, Mkln1, Mknk1, Mknk2, Mkrn1, Mkrn2, Mkrn3, Mks1, Mkx, Mlec,
Mlf1, Mlf2, Mlh1, Mlh3, Mlkl, Mllt1, Mllt10, Mllt11, Mllt3, Mllt6, Mlst8, Mlxip, Mlxipl, Mlycd, Mmaa, Mmab, Mmachc, Mmadhc, Mmd, Mme, Mmgt1, Mmgt2, Mmp11, Mmp14, Mmp15,
Mmp16, Mmp17, Mmp2, Mmp23, Mmp24, Mmp25, Mmp9, Mms19, Mms22l, Mmut, Mn1, Mnat1, Mnd1, Mndal, Mnmip1, Mns1, Mnt, Mnx1, Moap1, Mob1a, Mob1b, Mob2, Mob3a, Mob3b, Mob3c,
Mob4, Mobp, Mocos, Mocs1, Mocs2, Mocs3, Mog, Mogat1, Mogat2, Mogs, Mok, Mon1a, Mon1b, Mon2, Morc2a, Morc3, Morf4l1, Morf4l2, Morn1, Morn2, Morn4, Morn5, Mosmo, Mospd1, Mospd2,
Mospd3, Mov10, Moxd1, Mpc1, Mpc2, Mpdu1, Mpdz, Mpeg1, Mpg, Mphosph10, Mphosph6, Mphosph8, Mphosph9, Mplkip, Mpnd, Mpp2, Mpp3, Mpp4, Mpp7, Mpped1, Mpped2, Mprip, Mpst, Mpv17, Mpv17l,
Mpv17l2, Mpz, Mpzl1, Mpzl2, Mpzl3, Mrap2, Mras, Mrc2, Mre11a, Mreg, Mrfap1, Mrgbp, Mrgpre, Mri1, Mrm1, Mrm2, Mrm3, Mrnip, Mroh1, Mroh6, Mroh7, Mrpl1, Mrpl10, Mrpl11, Mrpl12,
Mrpl13, Mrpl14, Mrpl15, Mrpl16, Mrpl17, Mrpl18, Mrpl19, Mrpl2, Mrpl20, Mrpl21, Mrpl22, Mrpl23, Mrpl24, Mrpl27, Mrpl28, Mrpl3, Mrpl30, Mrpl32, Mrpl33, Mrpl34, Mrpl35, Mrpl36, Mrpl37, Mrpl38, Mrpl39,
Mrpl4, Mrpl40, Mrpl41, Mrpl42, Mrpl43, Mrpl44, Mrpl45, Mrpl48, Mrpl49, Mrpl50, Mrpl51, Mrpl52, Mrpl53, Mrpl54, Mrpl55, Mrpl57, Mrpl58, Mrpl9, Mrps10, Mrps12, Mrps14, Mrps15, Mrps16, Mrps17, Mrps18a,
Mrps18b, Mrps18c, Mrps2, Mrps21, Mrps22, Mrps23, Mrps24, Mrps25, Mrps26, Mrps27, Mrps28, Mrps30, Mrps31, Mrps33, Mrps34, Mrps35, Mrps5, Mrps6, Mrps7, Mrps9, Mrrf, Mrs2, Mrtfa, Mrtfb, Mrto4,
Ms4a5, Ms4a6c, Msantd1, Msantd2, Msantd3, Msc, Msh2, Msh3, Msh4, Msh5, Msh6, Msi1, Msi2, Msl1, Msl2, Msl3, Msl3l2, Msln, Msmo1, Msmp, Msrb1, Msrb2, Msrb3, Msto1, Msx1,
Mt-Cyb, Mt1, Mt2, Mt3, Mta1, Mta2, Mta3, Mtarc2, Mtbp, Mtch1, Mtch2, Mtcl1, Mtcl2, Mtcp1, Mtdh, Mterf1b, Mterf2, Mterf3, Mterf4, Mtf1, Mtf2, Mtfmt, Mtfp1, Mtfr1, Mtfr1l,
Mtfr2, Mtg1, Mtg2, Mthfd1, Mthfd1l, Mthfd2l, Mthfr, Mthfsd, Mthfsl, Mtif2, Mtif3, Mtln, Mtmr1, Mtmr10, Mtmr11, Mtmr12, Mtmr14, Mtmr2, Mtmr3, Mtmr4, Mtmr6, Mtmr7, Mtmr9, Mtnap1, Mtnd1,
Mtnd5, Mtnd6, Mtnr1a, Mto1, Mtor, Mtpap, Mtpn, Mtr, Mtres1, Mtrex, Mtrf1l, Mtrr, Mtss1, Mtss2, Mttp, Mturn, Mtus1, Mtus2, Mtx1, Mtx2, Mtx3, Muc1, Muc15, Mul1, Mus81,
Mutyh, Mvb12a, Mvb12b, Mvd, Mvk, Mx2, Mxd1, Mxd3, Mxd4, Mxi1, Mxra7, Mxra8, Myadm, Myadml2, Myb, Mybbp1a, Mybl2, Mybphl, Myc, Mycbp, Mycbp2, Mycl, Mycn, Myd88, Mydgf,
Myef2, Myh10, Myh14, Myh7b, Myl12a, Myl12b, Myl3, Myl4, Myl6, Myl6b, Myl9, Mylip, Mylk, Mylpf, Mymx, Mynn, Myo10, Myo18a, Myo19, Myo1b, Myo1c, Myo1d, Myo1e, Myo1h, Myo3a,
Myo5a, Myo5b, Myo5c, Myo6, Myo7a, Myo9a, Myo9b, Myom1, Myom3, Myorg, Mypop, Myrf, Myrip, Mysm1, Myt1l, Myzap, Mzf1, Mzt1, Mzt2, N4bp1, N4bp2, N4bp2l1, N4bp2l2, N4bp3, Naa10,
Naa12, Naa15, Naa16, Naa20, Naa25, Naa30, Naa35, Naa38, Naa40, Naa50, Naa60, Naa80, Naaa, Nab1, Nab2, Nabp1, Nabp2, Nacad, Nacc1, Nacc2, Nadk, Nadk2, Nadsyn1, Nae1, Naf1,
Naga, Nagk, Naglu, Nagpa, Nags, Nalcn, Nalf2, Nampt, Nanog, Nanos1, Nanos3, Nanp, Nans, Nap1l1, Nap1l2, Nap1l4, Nap1l5, Napa, Napb, Napepld, Napg, Naprt, Narf, Nars1, Nars2,
Nasp, Nat10, Nat8f1, Nat8f4, Nat9, Natd1, Nav1, Nav2, Naxd, Naxe, Nbas, Nbea, Nbeal1, Nbeal2, Nbl1, Nbn, Nbr1, Ncald, Ncam1, Ncam2, Ncan, Ncapd2, Ncapg, Ncapg2, Ncaph,
Ncaph2, Ncbp1, Ncbp2, Ncbp2as2, Ncbp3, Ncdn, Nceh1, Ncf2, Ncf4, Nck1, Nck2, Nckap1, Nckap5, Nckap5l, Nckipsd, Ncln, Ncmap, Ncoa1, Ncoa2, Ncoa4, Ncoa5, Ncoa6, Ncoa7, Ncor2, Ncs1,
Ncstn, Ndc1, Ndc80, Nde1, Ndel1, Ndfip1, Ndfip2, Ndn, Ndnf, Ndor1, Ndrg1, Ndrg2, Ndrg3, Ndrg4, Ndufa1, Ndufa10, Ndufa11, Ndufa12, Ndufa13, Ndufa2, Ndufa3, Ndufa5, Ndufa6, Ndufa7, Ndufa8,
Ndufa9, Ndufab1, Ndufaf1, Ndufaf2, Ndufaf3, Ndufaf4, Ndufaf5, Ndufaf6, Ndufaf7, Ndufb10, Ndufb2, Ndufb3, Ndufb4, Ndufb5, Ndufb6, Ndufb7, Ndufb8, Ndufb9, Ndufc1, Ndufc2, Ndufs1, Ndufs2, Ndufs3, Ndufs4, Ndufs5,
Ndufs6, Ndufs7, Ndufs8, Ndufv1, Ndufv2, Ndufv3, Neb, Nebl, Necab1, Necab2, Necab3, Necap1, Necap2, Nectin1, Nectin2, Nectin3, Nedd1, Nedd4, Nedd4l, Nedd8, Nedd9, Nefl, Nefm, Negr1, Neil1,
Neil2, Neil3, Nek1, Nek11, Nek2, Nek3, Nek4, Nek5, Nek6, Nek7, Nek8, Nek9, Nelfa, Nelfb, Nelfcd, Nelfe, Nell1, Nell2, Nemf, Nemp1, Nemp2, Nenf, Nes, Net1, Neu1,
Neu3, Neurl1a, Neurl1b, Neurl2, Neurl3, Neurl4, Neurod1, Neurod4, Neurog1, Neurog3, Nexn, Nf1, Nf2, Nfam1, Nfasc, Nfat5, Nfatc2, Nfatc3, Nfatc4, Nfe2l1, Nfe2l2, Nfe2l3, Nfia, Nfib, Nfic,
Nfil3, Nfix, Nfkb1, Nfkb2, Nfkbia, Nfkbib, Nfkbid, Nfkbie, Nfkbil1, Nfkbiz, Nfrkb, Nfs1, Nfu1, Nfx1, Nfxl1, Nfya, Nfyb, Nfyc, Ngdn, Ngf, Ngly1, Ngrn, Nhej1, Nherf1, Nherf2,
Nhlrc1, Nhlrc3, Nhp2, Nhs, Nhsl1, Niban1, Niban2, Nid2, Nif3l1, Nifk, Nim1k, Nin, Ninj1, Ninl, Nip7, Nipa2, Nipal3, Nipbl, Nipsnap1, Nipsnap2, Nipsnap3b, Nisch, Nit1, Nit2, Nkain1,
Nkain2, Nkain4, Nkap, Nkapd1, Nkapl, Nkd1, Nkd2, Nkiras1, Nkiras2, Nkrf, Nktr, Nkx2-1, Nkx2-2, Nkx2-3, Nkx2-5, Nkx3-1, Nkx3-2, Nkx6-2, Nle1, Nlgn2, Nlk, Nln, Nlrx1, Nmbr, Nmd3,
Nme1, Nme2, Nme3, Nme4, Nme6, Nme7, Nmnat1, Nmnat2, Nmnat3, Nmral1, Nmrk1, Nmt1, Nmt2, Nmur2, Nnat, Nnmt, Nnt, Noa1, Noazfp, Nob1, Noc2l, Noc3l, Noc4l, Noct, Nod1,
Nod2, Nodal, Nog, Nol10, Nol11, Nol12, Nol3, Nol4, Nol4l, Nol6, Nol7, Nol8, Nol9, Nolc1, Nom1, Nomo1, Nono, Nop10, Nop14, Nop16, Nop2, Nop53, Nop56, Nop58, Nop9,
Nopchap1, Nos1, Nos1ap, Nosip, Notch1, Notch3, Notch4, Noto, Notum, Nova1, Nova2, Nox4, Noxo1, Npas1, Npas2, Npat, Npc1, Npc2, Npcd, Npdc1, Npepl1, Npepps, Npffr1, Nphp1, Nphp3,
Nphp4, Nphs1, Npl, Nploc4, Npm1, Npm3, Npnt, Nppb, Nppc, Npr1, Nprl2, Nprl3, Nptn, Nptx2, Nptxr, Npy1r, Npy2r, Npy4r, Nqo1, Nqo2, Nr0b1, Nr0b2, Nr1d1, Nr1d2, Nr1h2,
Nr1h3, Nr2c1, Nr2c2, Nr2c2ap, Nr2e1, Nr2f1, Nr2f2, Nr2f6, Nr3c2, Nr4a1, Nr4a2, Nr4a3, Nr5a2, Nr6a1, Nradd, Nrarp, Nras, Nrbf2, Nrbp1, Nrcam, Nrdc, Nrde2, Nrep, Nrf1, Nrg1,
Nrg2, Nrg3, Nrg4, Nrip1, Nrip3, Nrl, Nrm, Nrn1l, Nrp1, Nrp2, Nrros, Nrsn1, Nrtn, Nrxn1, Nrxn2, Nrxn3, Nsa2, Nsd2, Nsd3, Nsf, Nsfl1c, Nsg2, Nsl1, Nsmce1, Nsmce2,
Nsmce3, Nsmce4a, Nsmf, Nsrp1, Nsun2, Nsun3, Nsun4, Nsun5, Nsun6, Nt5c1a, Nt5c2, Nt5c3, Nt5c3b, Nt5dc1, Nt5dc3, Nt5m, Ntan1, Ntaq1, Ntf3, Ntf5, Nthl1, Ntmt1, Ntmt2, Ntn1, Ntn3,
Ntn4, Ntn5, Ntng2, Ntpcr, Ntrk1, Ntrk2, Ntrk3, Nuak1, Nuak2, Nub1, Nubp1, Nubp2, Nubpl, Nucb1, Nucb2, Nucks1, Nucleolin, Nudc, Nudcd1, Nudcd2, Nudt1, Nudt13, Nudt14, Nudt16, Nudt16l1,
Nudt17, Nudt18, Nudt19, Nudt2, Nudt21, Nudt22, Nudt3, Nudt4, Nudt5, Nudt6, Nudt7, Nudt8, Nudt9, Nuf2, Nufip1, Nufip2, Numa1, Numb, Numbl, Nup107, Nup133, Nup153, Nup155, Nup188, Nup205,
Nup210, Nup214, Nup35, Nup37, Nup42, Nup43, Nup50, Nup54, Nup58, Nup85, Nup88, Nup93, Nupr1, Nupr2, Nus1, Nusap1, Nutf2, Nutm1, Nvl, Nwd1, Nxf1, Nxn, Nxpe3, Nxph1, Nxph2,
Nxph3, Nxph4, Nxt1, Nxt2, Nyap1, Nynrin, Oaf, Oard1, Oas1b, Oas1d, Oas1g, Oasl1, Oasl2, Oat, Oaz1, Oaz2, Obi1, Obsl1, Oc90, Ocel1, Ociad1, Ocln, Ocrl, Odad1, Odad2,
Odad3, Odad4, Odaph, Odc1, Odf2, Odf2l, Odr4, Oga, Ogdh, Ogdhl, Ogfod1, Ogfod2, Ogfod3, Ogfr, Ogfrl1, Ogg1, Ogt, Oip5, Oit3, Ola1, Olfm1, Olfm3, Olfml2a, Olfml2b, Olfr403,
Olig1, Olig2, Olr1, Oma1, Onecut2, Onecut3, Ooep, Opa1, Opa3, Opcml, Ophn1, Oplah, Opn1sw, Opn3, Opn4, Oprd1, Oprk1, Oprm1, Optc, Optn, Or13c25, Or13p5, Or14a260, Or1ad8, Or1j14,
Or2ag17, Or2b11, Or2b6, Or2m13, Or2n1d, Or4k1, Or51g2, Or51v14, Or52n4, Or7g25, Or7g32, Or8u8, Or8w1, Orai1, Orai2, Orai3, Orc1, Orc2, Orc3, Orc4, Orc5, Orc6, Orm1, Ormdl1, Ormdl2,
Ormdl3, Os9, Osbp, Osbp2, Osbpl10, Osbpl11, Osbpl1a, Osbpl2, Osbpl3, Osbpl5, Osbpl6, Osbpl7, Osbpl8, Osbpl9, Oser1, Osgep, Osgepl1, Osgin2, Osr1, Osr2, Ost4, Ostc, Ostf1, Ostm1, Otoa,
Otop1, Otop2, Otp, Otub1, Otub2, Otud1, Otud3, Otud4, Otud5, Otud6b, Otud7a, Otud7b, Otulin, Otulinl, Otx1, Ovca2, Ovol1, Ovol2, Oxa1l, Oxct1, Oxct2b, Oxnad1, Oxr1, Oxsm, Oxsr1,
P2rx3, P2rx4, P2ry1, P2ry12, P2ry2, P3h1, P3h4, P4ha1, P4ha2, P4hb, P4htm, Pa2g4, Pabir1, Pabpc1, Pabpc1l, Pabpc4, Pabpc4l, Pabpn1, Pacc1, Pacrg, Pacrgl, Pacs1, Pacs2, Pacsin1, Pacsin2,
Pacsin3, Padi3, Padi6, Paf1, Pafah1b1, Pafah1b2, Pafah1b3, Pafah2, Pag1, Pagr1a, Pagr1b, Pah, Paics, Paip1, Paip2, Paip2b, Pak1, Pak1ip1, Pak2, Pak4, Pak5, Pak6, Pakap, Palb2, Pald1,
Palld, Palm, Palm3, Pals1, Pals2, Pam, Pam16, Pamr1, Pan2, Pan3, Pank1, Pank2, Pank3, Panx2, Paox, Papola, Papolb, Papolg, Pappa, Pappa2, Papss1, Paqr3, Paqr4, Paqr5, Paqr7,
Paqr8, Paqr9, Pard3, Pard3b, Pard6a, Pard6b, Pard6g, Parg, Park7, Parl, Parm1, Parn, Parp10, Parp11, Parp12, Parp16, Parp2, Parp3, Parp4, Parp6, Parp8, Parpbp, Pars2, Parvb, Pask,
Pate2, Patj, Patl1, Patz1, Pawr, Pax2, Pax5, Pax6, Pax7, Pax8, Paxbp1, Paxip1, Paxx, Pbdc1, Pbk, Pbld1, Pbld2, Pbrm1, Pbx1, Pbx2, Pbx3, Pbx4, Pbxip1, Pcbd2, Pcbp1,
Pcbp2, Pcbp3, Pcbp4, Pcca, Pccb, Pcdh1, Pcdh10, Pcdh12, Pcdh18, Pcdh19, Pcdh7, Pcdh8, Pcdh9, Pcdhac1, Pcdhb8, Pcdhga11, Pcdhga2, Pcdhga5, Pcdhgb1, Pcdhgb2, Pcdhgb6, Pcdhgb7, Pcdhgc3, Pcdhgc4, Pced1a,
Pced1b, Pcf11, Pcgf1, Pcgf2, Pcgf3, Pcgf5, Pcgf6, Pcid2, Pcif1, Pclaf, Pclo, Pcm1, Pcmt1, Pcmtd1, Pcmtd2, Pcna, Pcnp, Pcnt, Pcnx1, Pcnx3, Pcnx4, Pcolce, Pcp4, Pcsk1n, Pcsk2,
Pcsk4, Pcsk5, Pcsk6, Pcsk7, Pctp, Pcx, Pcyox1, Pcyox1l, Pcyt1a, Pcyt1b, Pcyt2, Pdap1, Pdcd10, Pdcd11, Pdcd2, Pdcd2l, Pdcd4, Pdcd5, Pdcd6, Pdcd6ip, Pdcd7, Pdcl, Pdcl3, Pde10a, Pde11a,
Pde12, Pde1a, Pde1b, Pde1c, Pde3b, Pde4a, Pde4b, Pde4c, Pde4d, Pde4dip, Pde5a, Pde7a, Pde7b, Pde8a, Pde8b, Pde9a, Pdf, Pdgfa, Pdgfb, Pdgfc, Pdgfd, Pdgfra, Pdgfrl, Pdhb, Pdhx,
Pdia3, Pdia5, Pdia6, Pdik1l, Pdk1, Pdk2, Pdk3, Pdlim1, Pdlim2, Pdlim3, Pdlim4, Pdlim5, Pdlim7, Pdp1, Pdp2, Pdpk1, Pdpn, Pdpr, Pdrg1, Pds5a, Pds5b, Pdss1, Pdss2, Pdxdc1, Pdxk,
Pdxp, Pdyn, Pdzd11, Pdzd2, Pdzd7, Pdzd8, Pdzk1, Pdzrn3, Pea15a, Peak1, Pear1, Pebp1, Pecr, Peds1, Pef1, Peg10, Peli1, Peli2, Peli3, Pelo, Pelp1, Pemt, Penk, Pepd, Pepf,
Per1, Per2, Per3, Perm1, Perp, Pes1, Pet100, Pet117, Pex1, Pex10, Pex11a, Pex11b, Pex11g, Pex12, Pex13, Pex14, Pex16, Pex19, Pex26, Pex3, Pex5, Pex5l, Pex6, Pex7, Pfas,
Pfdn1, Pfdn2, Pfdn4, Pfdn5, Pfdn6, Pfkfb2, Pfkfb3, Pfkfb4, Pfkl, Pfkm, Pfkp, Pfn1, Pfn2, Pfn4, Pgam1, Pgam5, Pgap1, Pgap2, Pgap4, Pgap6, Pgbd1, Pgbd5, Pgd, Pgf, Pgghg,
Pggt1b, Pgk1, Pgls, Pglyrp1, Pgm1, Pgm2, Pgm2l1, Pgm3, Pgm5, Pgp, Pgpep1, Pgpep1l, Pgr, Pgrmc1, Pgrmc2, Pgs1, Phactr1, Phactr2, Phactr3, Phactr4, Phax, Phb1, Phb2, Phc2, Phc3,
Pheta1, Pheta2, Phf1, Phf10, Phf12, Phf13, Phf14, Phf19, Phf2, Phf20, Phf20l1, Phf21a, Phf21b, Phf23, Phf24, Phf3, Phf5a, Phf6, Phf7, Phf8, Phgdh, Phip, Phka1, Phkb, Phkg1,
Phkg2, Phlda1, Phlda2, Phlda3, Phldb1, Phldb2, Phldb3, Phlpp1, Phlpp2, Phospho1, Phospho2, Phox2a, Phrf1, Phtf1, Phtf2, Phyh, Phyhd1, Phyhip, Phyhipl, Phykpl, Pi16, Pi4k2a, Pi4k2b, Pi4ka, Pi4kb,
Pianp, Pias1, Pias2, Pias3, Pias4, Picalm, Pick1, Pid1, Pidd1, Pierce2, Piezo1, Piezo2, Pif1, Piga, Pigb, Pigc, Pigf, Pigh, Pigk, Pigl, Pigm, Pign, Pigo, Pigp, Pigq,
Pigs, Pigt, Pigu, Pigv, Pigw, Pigx, Pigyl, Pigz, Pih1d1, Pih1d2, Pik3c2a, Pik3c2b, Pik3c2g, Pik3c3, Pik3ca, Pik3cb, Pik3cd, Pik3ip1, Pik3r1, Pik3r2, Pik3r3, Pik3r4, Pik3r5, Pikfyve, Pilrb2,
Pim2, Pim3, Pimreg, Pin1, Pink1, Pinx1, Pip4k2a, Pip4k2b, Pip4k2c, Pip4p1, Pip4p2, Pip5k1a, Pip5k1b, Pip5k1c, Pip5kl1, Pipox, Pir, Pisd, Pithd1, Pitpna, Pitpnb, Pitpnc1, Pitpnm1, Pitpnm2, Pitpnm3,
Pitrm1, Pitx1, Pitx2, Pitx3, Pja2, Pjvk, Pkd1, Pkd1l2, Pkd2, Pkdcc, Pkdrej, Pkhd1, Pkia, Pkib, Pkig, Pkm, Pkmyt1, Pkn1, Pkn2, Pkn3, Pknox1, Pknox2, Pkp1, Pkp2, Pkp3,
Pkp4, Pla2g10, Pla2g12a, Pla2g15, Pla2g2c, Pla2g2e, Pla2g4a, Pla2g5, Pla2g6, Pla2g7, Pla2r1, Plaa, Plaat1, Plaat3, Plaat5, Plac8l1, Plag1, Plagl1, Plagl2, Plat, Plau, Plaur, Plbd2, Plcb1, Plcb3,
Plcb4, Plcd1, Plcd3, Plce1, Plcg1, Plch1, Plch2, Plcl1, Plcl2, Plcxd1, Plcxd2, Plcz1, Pld1, Pld2, Pld3, Pld4, Pld5, Plec, Plek2, Plekha1, Plekha2, Plekha3, Plekha4, Plekha5, Plekha6,
Plekha7, Plekhb1, Plekhd1, Plekhf1, Plekhf2, Plekhg1, Plekhg2, Plekhg3, Plekhg4, Plekhg5, Plekhg6, Plekhh1, Plekhh2, Plekhh3, Plekhj1, Plekhm1, Plekhm2, Plekhm3, Plekho1, Plekho2, Plekhs1, Plgrkt, Plin2, Plin3, Plin5,
Plk1, Plk3, Plk4, Plk5, Plod1, Plod2, Plod3, Plp2, Plpbp, Plpp1, Plpp2, Plpp5, Plpp6, Plpp7, Plppr2, Plppr3, Plppr4, Plrg1, Pls1, Pls3, Plscr1, Plscr2, Plscr3, Pltp, Plxdc1,
Plxdc2, Plxna1, Plxna3, Plxna4, Plxnb1, Plxnb2, Plxnc1, Plxnd1, Pm20d2, Pmaip1, Pmepa1, Pmf1, Pmm1, Pmm2, Pmp22, Pmpca, Pmpcb, Pms1, Pms2, Pmvk, Pnisr, Pnkd, Pnkp, Pnldc1, Pnma1,
Pnma2, Pnma8a, Pnma8b, Pnn, Pno1, Pnp, Pnpla2, Pnpla3, Pnpla7, Pnpla8, Pnpo, Pnpt1, Pnrc1, Pnrc2, Poc1b, Poc5, Podn, Podnl1, Podxl, Pofut1, Pofut2, Pofut4, Pogk, Poglut1, Pogz,
Pola1, Pola2, Polb, Pold1, Pold2, Pold3, Pold4, Poldip2, Poldip3, Pole, Pole2, Pole3, Pole4, Polg, Polg2, Polh, Poli, Polk, Polm, Poln, Polq, Polr1a, Polr1b, Polr1c, Polr1d,
Polr1e, Polr1f, Polr1g, Polr1h, Polr1has, Polr2a, Polr2b, Polr2c, Polr2d, Polr2e, Polr2f, Polr2g, Polr2h, Polr2i, Polr2j, Polr2k, Polr2l, Polr2m, Polr3a, Polr3b, Polr3c, Polr3d, Polr3e, Polr3f, Polr3g,
Polr3gl, Polr3h, Polr3k, Polrmt, Pom121, Pom121l2, Pomgnt1, Pomk, Pomp, Pomt1, Pon2, Pon3, Pop1, Pop4, Pop5, Pop7, Popdc1, Popdc2, Popdc3, Por, Porcn, Pot1a, Pot1b, Pou2f1, Pou2f2,
Pou3f2, Pou3f3, Pou4f1, Pou5f1, Pou6f1, Ppa1, Ppa2, Ppan, Ppara, Ppard, Pparg, Ppargc1b, Ppat, Ppcdc, Ppcs, Ppdpf, Ppef2, Ppfia1, Ppfia3, Ppfibp1, Pphln1, Ppia, Ppib, Ppic, Ppid,
Ppie, Ppif, Ppig, Ppih, Ppil1, Ppil3, Ppil4, Ppil6, Ppip5k1, Ppip5k2, Ppl, Ppm1a, Ppm1b, Ppm1d, Ppm1e, Ppm1f, Ppm1g, Ppm1h, Ppm1j, Ppm1l, Ppm1m, Ppme1, Ppox, Ppp1ca, Ppp1cb,
Ppp1cc, Ppp1r10, Ppp1r11, Ppp1r12a, Ppp1r12b, Ppp1r12c, Ppp1r13b, Ppp1r13l, Ppp1r14a, Ppp1r14b, Ppp1r14d, Ppp1r15a, Ppp1r15b, Ppp1r16a, Ppp1r16b, Ppp1r18, Ppp1r1a, Ppp1r2, Ppp1r21, Ppp1r26, Ppp1r35, Ppp1r36, Ppp1r37, Ppp1r3b, Ppp1r3c,
Ppp1r3d, Ppp1r3e, Ppp1r3f, Ppp1r7, Ppp1r8, Ppp1r9a, Ppp1r9b, Ppp2ca, Ppp2cb, Ppp2r1a, Ppp2r1b, Ppp2r2a, Ppp2r2b, Ppp2r2c, Ppp2r2d, Ppp2r3a, Ppp2r3c, Ppp2r3d, Ppp2r5a, Ppp2r5b, Ppp2r5d, Ppp2r5e, Ppp3ca, Ppp3cb, Ppp3r1,
Ppp4c, Ppp4r1, Ppp4r2, Ppp4r3a, Ppp4r3b, Ppp4r4, Ppp5c, Ppp6c, Ppp6r1, Ppp6r3, Pprc1, Ppt1, Ppt2, Pptc7, Ppwd1, Pqbp1, Pradc1, Praf2, Prag1, Pramel12, Prc1, Prcc, Prcp, Prdm1, Prdm10,
Prdm11, Prdm14, Prdm15, Prdm16, Prdm2, Prdm4, Prdm5, Prdm6, Prdm8, Prdm9, Prdx1, Prdx2, Prdx3, Prdx4, Prdx5, Prdx6, Preb, Prelid1, Prelid2, Prelid3a, Prelid3b, Prep, Prepl, Prex1, Prf1,
Prg2, Prickle1, Prickle2, Prickle4, Prim1, Prim2, Prima1, Primpol, Prkaa1, Prkaa2, Prkab1, Prkab2, Prkaca, Prkacb, Prkag1, Prkag2, Prkar1a, Prkar1b, Prkar2a, Prkar2b, Prkca, Prkcb, Prkcd, Prkce, Prkcg,
Prkch, Prkci, Prkcq, Prkcsh, Prkcz, Prkd1, Prkd2, Prkd3, Prkdc, Prkg1, Prkg2, Prkn, Prkra, Prkrip1, Prkx, Prl2c2, Prlhr, Prlr, Prm2, Prmt2, Prmt3, Prmt5, Prmt6, Prmt7, Prmt8,
Prmt9, Prn, Prnp, Prob1, Proca1, Procr, Prodh, Prokr1, Prorp, Prorsd1, Pros1, Proser1, Proser2, Proser3, Prox1, Prpf18, Prpf19, Prpf3, Prpf31, Prpf38a, Prpf38b, Prpf39, Prpf4, Prpf40a, Prpf40b,
Prpf4b, Prpf6, Prps1l3, Prpsap1, Prpsap2, Prr11, Prr12, Prr13, Prr14, Prr14l, Prr15l, Prr16, Prr23a2, Prr29, Prr3, Prr36, Prr5, Prr5l, Prr7, Prrc1, Prrc2a, Prrc2b, Prrc2c, Prrg2, Prrg3,
Prrg4, Prrt1, Prrt2, Prrx2, Prss16, Prss23, Prss33, Prss36, Prss38, Prss41, Prss46, Prss48, Prss50, Prss8, Prtg, Prtn3, Prune1, Prune2, Prx, Prxl2a, Prxl2b, Prxl2c, Psap, Psat1, Psca,
Psd, Psd3, Psd4, Psen1, Psen2, Psenen, Psg16, Psip1, Pskh1, Psma1, Psma2, Psma4, Psma5, Psma6, Psma7, Psma8, Psmb1, Psmb2, Psmb3, Psmb4, Psmb5, Psmb6, Psmb7, Psmb9, Psmc1,
Psmc2, Psmc3, Psmc3ip, Psmc4, Psmc5, Psmc6, Psmd1, Psmd11, Psmd12, Psmd13, Psmd14, Psmd2, Psmd3, Psmd4, Psmd5, Psmd6, Psmd7, Psmd8, Psmd9, Psme1, Psme3, Psme3ip1, Psme4, Psmf1, Psmg1,
Psmg2, Psmg3, Psors1c2, Pspc1, Psph, Psrc1, Pstk, Pstpip1, Pstpip2, Ptafr, Ptbp1, Ptbp2, Ptbp3, Ptcd1, Ptcd2, Ptcd3, Ptch1, Ptch2, Ptchd1, Ptdss1, Ptdss2, Pten, Pter, Ptgds, Ptger3,
Ptges, Ptges2, Ptges3, Ptges3l, Ptgfrn, Ptgir, Ptgr2, Ptgr3, Ptgs1, Ptgs2, Pth1r, Pthlh, Ptk2, Ptk2b, Ptk7, Ptma, Ptms, Ptov1, Ptp4a1, Ptp4a2, Ptp4a3, Ptpa, Ptpdc1, Ptpn1, Ptpn11,
Ptpn12, Ptpn13, Ptpn14, Ptpn18, Ptpn2, Ptpn20, Ptpn21, Ptpn23, Ptpn3, Ptpn4, Ptpn5, Ptpn6, Ptpn9, Ptpra, Ptprd, Ptpre, Ptprf, Ptprg, Ptprj, Ptprk, Ptprm, Ptprn, Ptprn2, Ptprr, Ptprs,
Ptpru, Ptprz1, Ptrh1, Ptrh2, Ptrhd1, Pts, Pttg1, Pttg1ip, Puf60, Pum1, Pum2, Pum3, Pura, Purb, Purg, Pus1, Pus10, Pus3, Pus7, Pus7l, Pusl1, Pvalb, Pvr, Pwp1, Pwp2,
Pwwp2a, Pwwp2b, Pwwp3a, Pwwp3b, Pxdc1, Pxdn, Pxk, Pxmp2, Pxn, Pxylp1, Pycr1, Pycr2, Pycr3, Pygb, Pygl, Pygm, Pygo1, Pygo2, Pym1, Pyroxd1, Pyurf, Qars1, Qdpr, Qki, Qng1,
Qpctl, Qprt, Qrfp, Qrich1, Qrich2, Qser1, Qsox1, Qtgal, Qtman, Qtrt1, Qtrt2, R3hcc1, R3hcc1l, R3hdm1, R3hdm2, R3hdm4, Rab10, Rab11a, Rab11b, Rab11fip1, Rab11fip2, Rab11fip3, Rab11fip4, Rab11fip5, Rab12,
Rab13, Rab14, Rab15, Rab18, Rab1a, Rab1b, Rab20, Rab21, Rab22a, Rab23, Rab24, Rab25, Rab26, Rab27a, Rab28, Rab29, Rab2a, Rab2b, Rab30, Rab31, Rab32, Rab33b, Rab34, Rab35, Rab36,
Rab37, Rab38, Rab39a, Rab39b, Rab3a, Rab3b, Rab3c, Rab3d, Rab3gap1, Rab3gap2, Rab3il1, Rab3ip, Rab40b, Rab40c, Rab42, Rab43, Rab44, Rab4a, Rab4b, Rab5a, Rab5b, Rab5c, Rab5if, Rab6a, Rab6b,
Rab7, Rab8a, Rab8b, Rab9, Rabac1, Rabep1, Rabep2, Rabepk, Rabgap1, Rabgap1l, Rabgef1, Rabggta, Rabggtb, Rabif, Rabl2, Rabl3, Rabl6, Rac1, Rac3, Racgap1, Rack1, Rad1, Rad17, Rad18, Rad21,
Rad23a, Rad23b, Rad50, Rad51, Rad51ap1, Rad51ap2, Rad51c, Rad51d, Rad52, Rad54b, Rad54l, Rad54l2, Rad9a, Rad9b, Radil, Rae1, Raf1, Rai1, Rai14, Rala, Ralb, Ralbp1, Ralgapa2, Ralgapb, Ralgds,
Ralgps1, Ralgps2, Raly, Ramac, Ramacl, Ramp1, Ramp2, Ramp3, Ran, Ranbp1, Ranbp10, Ranbp17, Ranbp2, Ranbp3, Ranbp6, Ranbp9, Rangap1, Rangrf, Rap1a, Rap1b, Rap1gap, Rap1gap2, Rap1gds1, Rap2a, Rap2c,
Rapgef1, Rapgef2, Rapgef3, Rapgef4, Rapgef6, Rapgefl1, Raph1, Rara, Rarb, Rarg, Rars1, Rars2, Rasa1, Rasa2, Rasa3, Rasa4, Rasal1, Rasal2, Rasal3, Rasd1, Rasd2, Rasef, Rasgef1a, Rasgef1b, Rasgef1c,
Rasgrf1, Rasgrf2, Rasgrp2, Rasgrp3, Rasl10a, Rasl10b, Rasl11a, Rasl11b, Rasl12, Rasl2-9, Rassf1, Rassf10, Rassf2, Rassf3, Rassf4, Rassf5, Rassf6, Rassf7, Rassf8, Raver1, Raver2, Rax, Rb1, Rb1cc1, Rbak,
Rbbp4, Rbbp5, Rbbp6, Rbbp7, Rbbp8, Rbbp8nl, Rbbp9, Rbck1, Rbfa, Rbfox2, Rbfox3, Rbis, Rbks, Rbl1, Rbl2, Rbm11, Rbm12, Rbm12b1, Rbm12b2, Rbm15, Rbm15b, Rbm17, Rbm18, Rbm19, Rbm20,
Rbm22, Rbm24, Rbm25, Rbm26, Rbm27, Rbm33, Rbm34, Rbm38, Rbm39, Rbm4, Rbm41, Rbm42, Rbm43, Rbm45, Rbm47, Rbm48, Rbm4b, Rbm5, Rbm6, Rbm7, Rbm8a, Rbms1, Rbms2, Rbmx, Rbmxl1,
Rbmxl2, Rbp2, Rbp4, Rbpj, Rbpjl, Rbpms, Rbpms2, Rbsn, Rbx1, Rc3h1, Rc3h2, Rcan1, Rcan2, Rcan3, Rcbtb1, Rcc1, Rcc1l, Rcc2, Rccd1, Rce1, Rchy1, Rcl1, Rcn1, Rcn2, Rcn3,
Rcor1, Rcor2, Rcor3, Rcsd1, Rcvrn, Rd3, Rdh10, Rdh11, Rdh13, Rdh14, Rdh5, Rdm1, Rdx, Rec114, Reck, Recql, Recql4, Recql5, Reep2, Reep3, Reep4, Reep5, Reep6, Relb, Relch,
Rell1, Rell2, Reln, Relt, Renbp, Rep15, Repin1, Reps1, Reps2, Rer1, Rere, Rerg, Resf1, Rest, Retreg1, Retreg2, Retreg3, Retsat, Rev1, Rev3l, Rex1bd, Rexo1, Rexo2, Rexo4, Rexo5,
Rfc1, Rfc2, Rfc3, Rfc4, Rfc5, Rfesd, Rffl, Rfk, Rflna, Rflnb, Rfng, Rft1, Rftn1, Rfwd3, Rfx1, Rfx2, Rfx3, Rfx4, Rfx5, Rfx6, Rfx7, Rfx8, Rfxank, Rfxap, Rgcc,
Rgl1, Rgl2, Rgma, Rgmb, Rgp1, Rgs10, Rgs12, Rgs14, Rgs16, Rgs17, Rgs19, Rgs2, Rgs22, Rgs3, Rgs4, Rgs6, Rgs7, Rgs8, Rgs9, Rgs9bp, Rhbdd1, Rhbdd2, Rhbdd3, Rhbdf1, Rhbdf2,
Rhbdl1, Rhbdl2, Rhbdl3, Rhbg, Rheb, Rhebl1, Rhno1, Rhoa, Rhob, Rhobtb1, Rhobtb2, Rhobtb3, Rhoc, Rhod, Rhof, Rhog, Rhoj, Rhoq, Rhot1, Rhot2, Rhou, Rhov, Rhpn1, Rhpn2, Ric1,
Ric3, Ric8a, Ric8b, Rictor, Rida, Rif1, Rigi, Riiad1, Rilp, Rilpl1, Rimbp2, Rimkla, Rimklb, Rims2, Rims3, Rims4, Rin1, Rin2, Rin3, Ring1, Rint1, Riok2, Riok3, Riox1, Riox2,
Ripk2, Ripk4, Ripor1, Ripor2, Ripor3, Ripply1, Ripply3, Rit1, Rita1, Rlf, Rlim, Rln1, Rln3, Rmc1, Rmdn1, Rmdn3, Rmi1, Rmi2, Rmnd1, Rmnd5a, Rmnd5b, Rmp64, Rnase4, Rnaseh1, Rnaseh2a,
Rnaseh2b, Rnaseh2c, Rnasek, Rnasel, Rnd1, Rnd2, Rnd3, Rnf10, Rnf103, Rnf11, Rnf111, Rnf112, Rnf113a1, Rnf113a2, Rnf114, Rnf115, Rnf121, Rnf122, Rnf123, Rnf125, Rnf126, Rnf128, Rnf13, Rnf130, Rnf135,
Rnf138, Rnf139, Rnf14, Rnf141, Rnf144a, Rnf144b, Rnf145, Rnf146, Rnf149, Rnf150, Rnf152, Rnf157, Rnf166, Rnf167, Rnf168, Rnf169, Rnf17, Rnf170, Rnf181, Rnf182, Rnf185, Rnf187, Rnf19a, Rnf19b, Rnf2,
Rnf20, Rnf207, Rnf208, Rnf213, Rnf214, Rnf215, Rnf216, Rnf217, Rnf220, Rnf224, Rnf225, Rnf227, Rnf24, Rnf25, Rnf26, Rnf32, Rnf34, Rnf38, Rnf39, Rnf4, Rnf40, Rnf41, Rnf43, Rnf44, Rnf5,
Rnf6, Rnf7, Rnf7l, Rnf8, Rnft1, Rnft2, Rngtt, Rnh1, Rnmt, Rnpep, Rnpepl1, Rnps1, Ro60, Robo1, Robo3, Robo4, Rock1, Rock2, Rogdi, Rom1, Romo1, Ropn1l, Ror1, Ror2, Rora,
Rorb, Rorc, Rp2, Rp9, Rpa1, Rpa3, Rpain, Rpap1, Rpap2, Rpap3, Rpe, Rpf1, Rpf2, Rpgr, Rpgrip1, Rpgrip1l, Rph3a, Rpia, Rpl10, Rpl10a, Rpl11, Rpl12, Rpl13, Rpl13a, Rpl14,
Rpl15, Rpl17, Rpl18, Rpl18a, Rpl19, Rpl21, Rpl22, Rpl22l1, Rpl23, Rpl23a, Rpl24, Rpl26, Rpl27, Rpl27a, Rpl28, Rpl29, Rpl3, Rpl30, Rpl31, Rpl32, Rpl34, Rpl35, Rpl35a, Rpl36, Rpl36a,
Rpl37, Rpl37a, Rpl38, Rpl4, Rpl41, Rpl5, Rpl6, Rpl7, Rpl7a, Rpl7l1, Rpl8, Rpl9, Rplp0, Rplp2, Rpn1, Rpn2, Rpp14, Rpp21, Rpp25l, Rpp30, Rpp38, Rpp40, Rprd1a, Rprd1b, Rprd2,
Rprm, Rprml, Rps10, Rps11, Rps12, Rps13, Rps14, Rps15, Rps15a, Rps16, Rps17, Rps18, Rps19, Rps19bp1, Rps2, Rps20, Rps21, Rps23, Rps23rg1, Rps24, Rps25, Rps26, Rps27, Rps27a, Rps27l,
Rps28, Rps29, Rps3, Rps3a1, Rps4x, Rps5, Rps6ka1, Rps6ka2, Rps6ka3, Rps6ka4, Rps6ka5, Rps6ka6, Rps6kb1, Rps6kb2, Rps6kc1, Rps6kl1, Rps7, Rps8, Rps9, Rpsa, Rptor, Rpusd1, Rpusd2, Rpusd3, Rpusd4,
Rraga, Rragb, Rragc, Rragd, Rras, Rras2, Rrbp1, Rreb1, Rrm1, Rrm2, Rrm2b, Rrn3, Rrp1, Rrp12, Rrp15, Rrp1b, Rrp36, Rrp7a, Rrp8, Rrp9, Rrs1, Rsad1, Rsad2, Rsbn1, Rsbn1l,
Rsf1, Rsl1d1, Rsl24d1, Rsph10b, Rsph3b, Rsph4a, Rsph6a, Rsph9, Rspo1, Rspo4, Rspry1, Rsrc1, Rsrc2, Rsrp1, Rsu1, Rtbdn, Rtca, Rtcb, Rtel1, Rtf1, Rtf2, Rtkn, Rtkn2, Rtl6, Rtn1,
Rtn2, Rtn3, Rtn4, Rtn4ip1, Rtn4r, Rtn4rl1, Rtn4rl2, Rtraf, Rttn, Rubcn, Rubcnl, Rufy1, Rufy2, Rufy3, Rufy4, Rundc1, Rundc3a, Rundc3b, Runx1t1, Runx2, Runx3, Rusc1, Rusc2, Ruvbl1, Ruvbl2,
Rwdd1, Rwdd2a, Rwdd3, Rwdd4a, Rxfp1, Rxfp2, Rxfp3, Rxra, Rxrb, Rxrg, Rxylt1, Rybp, Ryk, Ryr2, Ryr3, S100a1, S100a10, S100a13, S100a16, S100a4, S100a6, S100g, S100pbp, S1pr3, Saal1,
Sac3d1, Sack1b, Sack1d, Sack1e, Sack1f, Sack1g, Sack1h, Sacm1l, Sacs, Sae1, Safb, Safb2, Sall2, Sall4, Samd1, Samd10, Samd11, Samd12, Samd14, Samd15, Samd3, Samd4, Samd5, Samd8, Samhd1,
Samm50, Samtor, Sanbr, Sap25, Sap30, Sap30bp, Sap30l, Sar1a, Sar1b, Saraf, Sardh, Sarm1, Sarnp, Sars1, Sars2, Sart1, Sart3, Sash1, Sass6, Sat1, Sat2, Satb1, Satb2, Sav1, Saxo1,
Saxo2, Saxo6, Saysd1, Sbds, Sbf1, Sbf2, Sbk1, Sbk2, Sbno1, Sbno2, Sbsn, Sbspon, Sc5d, Scaf1, Scaf11, Scaf4, Scaf8, Scai, Scamp1, Scamp2, Scamp3, Scamp4, Scamp5, Scand1, Scap,
Scara3, Scarb1, Scarb2, Scarf2, Sccpdh, Scd1, Scel, Scfd1, Scfd2, Scg2, Scg3, Scg5, Schip1, Sclt1, Scly, Scmh1, Scn1b, Scn2a, Scn2b, Scn3b, Scn5a, Scn7a, Scn8a, Scnm1, Scnn1a,
Scnn1g, Sco1, Sco2, Scoc, Scp2, Scpep1, Scrib, Scrn1, Scrn2, Scrn3, Scrt1, Sct, Scube1, Scube2, Scube3, Scx, Scyl1, Scyl2, Scyl3, Sdad1, Sdc1, Sdc2, Sdc3, Sdc4, Sdcbp,
Sdcbp2, Sdccag8, Sde2, Sdf2l1, Sdf4, Sdha, Sdhaf2, Sdhaf3, Sdhaf4, Sdhb, Sdhc, Sdhd, Sdk1, Sdk2, Sec11a, Sec11c, Sec13, Sec14l1, Sec14l2, Sec14l5, Sec16a, Sec22a, Sec22b, Sec22c, Sec23b,
Sec23ip, Sec24a, Sec24b, Sec24c, Sec24d, Sec31a, Sec31b, Sec61a1, Sec61a2, Sec61b, Sec61g, Sec62, Sec63, Secisbp2, Secisbp2l, Seh1l, Sel1l, Sel1l3, Selenof, Selenoh, Selenoi, Selenok, Selenom, Selenon, Selenoo,
Selenop, Selenos, Selenot, Selenov, Selenow, Selp, Selplg, Sem1, Sema3a, Sema3b, Sema3c, Sema3d, Sema3e, Sema3f, Sema3g, Sema4a, Sema4b, Sema4c, Sema4d, Sema4f, Sema4g, Sema5a, Sema5b, Sema6a, Sema6b,
Sema6c, Sema6d, Sema7a, Senp1, Senp2, Senp3, Senp5, Senp6, Senp7, Senp8, Sephs1, Sephs2, Sepsecs, Septin1, Septin10, Septin11, Septin2, Septin3, Septin5, Septin7, Septin8, Septin9, Serac1, Serbp1, Serf1,
Serf2, Sergef, Serhl, Serinc1, Serinc2, Serinc3, Serinc4, Serinc5, Serp1, Serpina10, Serpina3a, Serpina3i, Serpinb5, Serpinb6a, Serpinb6b, Serpinb6c, Serpinb8, Serpinb9, Serpine1, Serpine2, Serpinf1, Serpinh1, Serpini1, Sertad1, Sertad2
